Organism: Schizosaccharomyces pombe
Source: Gene Ontology annotations
Aspect: molecular function
Evidence codes: IBA biological aspect of ancestor; IEA electronic annotation; ISO sequence orthology; ISS sequence or structural similarity; NAS non-traceable author statement

Genes annotated directly (7):
- qcr10: contributes to, ISO
- cyt1 (cytochrome c1 Cyt1): enables, IEA; ISO; ISS; IBA
- cob1 (cytochrome b, Cob1 (predicted)): contributes to, IBA | enables, IEA
- qcr7: contributes to, ISO
- qcr2: contributes to, ISS
- rip1: enables, IEA; ISS
- qcr6: contributes to, ISS

Complexes and other annotated entities (1):
- Mitochondrial respiratory chain complex III: enables, NAS PMID:37939086

GO term: quinol-cytochrome-c reductase activity
Enables the transfer of a solute or solutes from one side of a membrane to the other according to the reaction: a quinol + 2 Fe(III)-cytochrome c = a quinone + 2 Fe(II)-cytochrome c + 2 H+(out).
Identifier: GO:0008121
Parent terms: is a electron transfer activity; is a proton transmembrane transporter activity; is a oxidoreduction-driven active transmembrane transporter activity; is a oxidoreductase activity, acting on diphenols and related substances as donors; is a active monoatomic ion transmembrane transporter activity
